Organism: Pseudomonas syringae pv. tomato DC3000
Source: iModulonDB, dataset modulome
Method: independent component analysis of an RNA expression compendium
Expression variance explained: 0.26%

Member genes:
- PSPTO_RS00250: transposase domain-containing protein
- PSPTO_0569: autotransporter domain-containing SGNH/GDSL hydrolase family protein [Lipid transport and metabolism]
- PSPTO_0570: pyocin activator PrtN family protein [Transcription]
- PSPTO_RS02985: DUF1654 domain-containing protein [Function unknown]
- PSPTO_RS02995: hypothetical protein
- PSPTO_0573: hypothetical protein
- PSPTO_0574: hypothetical protein
- PSPTO_0575: hypothetical protein
- PSPTO_0576: DUF2635 domain-containing protein [Function unknown]
- PSPTO_0577: phage tail sheath subtilisin-like domain-containing protein [Function unknown]
- PSPTO_0578: phage tail tube protein [Function unknown]
- PSPTO_0579: phage tail assembly protein [Function unknown]
- PSPTO_0580: phage tail tape measure protein [Function unknown]
- copZ (PSPTO_0752): heavy-metal-associated domain-containing protein [Energy production and conversion]
- hrpF (PSPTO_1387): type III secretion protein [Function unknown]
- PSPTO_RS07620: Com family DNA-binding transcriptional regulator [Function unknown]
- PSPTO_RS09775: DUF1534 domain-containing protein
- kdpF (PSPTO_2241): K(+)-transporting ATPase subunit F
- PSPTO_3388: DNA adenine methylase [Replication, recombination and repair]
- PSPTO_3389: glycoside hydrolase family 19 protein [Function unknown]
- PSPTO_3395: phage major tail tube protein [Function unknown]
- PSPTO_3396: phage tail sheath family protein [Function unknown]
- PSPTO_3403: phage baseplate assembly protein V [Function unknown]
- PSPTO_3406: hypothetical protein
- PSPTO_3407: major capsid protein [Function unknown]
- PSPTO_3408: head decoration protein [Function unknown]
- PSPTO_3413: hypothetical protein
- PSPTO_3416: phage holin, lambda family [Function unknown]
- PSPTO_3417: hypothetical protein
- PSPTO_3418: toprim domain-containing protein [Replication, recombination and repair]
- PSPTO_3419: TraR/DksA family transcriptional regulator [Signal transduction mechanisms]
- PSPTO_3420: hypothetical protein
- PSPTO_RS29925: hypothetical protein
- PSPTO_3422: hypothetical protein
- PSPTO_3423: phage antirepressor KilAC domain-containing protein [Function unknown]
- PSPTO_3424: hypothetical protein
- PSPTO_3425: pyocin activator PrtN family protein [Transcription]
- PSPTO_3426: hypothetical protein
- PSPTO_RS17715: hypothetical protein
- PSPTO_3427: DNA cytosine methyltransferase [Coenzyme transport and metabolism]
- PSPTO_3428: hypothetical protein
- PSPTO_4015: hypothetical protein
- PSPTO_RS24375: IS5/IS1182 family transposase [Replication, recombination and repair]
- PSPTO_RS25695: helix-turn-helix domain-containing protein
- PSPTOA0030: glycoside hydrolase family 25 protein [Cell wall/membrane/envelope biogenesis]
- PSPTOA0032: glycoside hydrolase family 68 protein [Carbohydrate transport and metabolism]
- PSPTO_RS29625: Com family DNA-binding transcriptional regulator [Function unknown]

iModulon: Phage iModulon
Function: prtN, ptrB, prophage genes associated with pyocin production in Pseudomonas aeruginosa
Category: Genomic
